Organism: Saccharomyces cerevisiae S288C
Source: Gene Ontology annotations
Aspect: biological process
Evidence codes: IBA biological aspect of ancestor; IDA direct assay; IEA electronic annotation; IMP mutant phenotype; ISS sequence or structural similarity; NAS non-traceable author statement

Genes annotated directly (9):
- HBS1: involved in, IDA PMID:20947765
- SLH1 (RNA helicase): involved in, NAS PMID:28757607; IDA PMID:30893611; IMP PMID:32203490
- MEF2 (mitochondrial elongation factor MEF2): involved in, IEA; IBA; ISS PMID:19716793
- RLI1: involved in, IMP PMID:22770215; IDA PMID:24424461
- RQT4 (Rqt4p): involved in, NAS PMID:28757607; IDA PMID:36627279
- RRF1 (Rrf1p): involved in, IBA
- CUE3 (Cue3p): involved in, NAS PMID:28757607; IDA PMID:36627279
- DOM34: involved in, IDA PMID:20947765; IMP PMID:22770215; IDA PMID:24424461; IMP PMID:24424461
- TMA22 (Tma22p): involved in, IMP PMID:34016977

Complexes and other annotated entities (2):
- DOM34-HBS1 ribosome dissociation complex: involved in, IDA PMID:20947765
- RQT ribosome-associated quality control trigger complex: involved in, NAS PMID:28757607

Further genes annotated to more specific terms (15):
- UFD1 (polyubiquitin-binding protein UFD1)
- GCN1 (Gcn1p)
- HYP2 (translation elongation factor eIF-5A)
- UBC4 (E2 ubiquitin-conjugating protein UBC4)
- RQC2 (Rqc2p)
- HEL2 (E3 ubiquitin-protein ligase HEL2)
- ASC1 (40S ribosomal protein RACK1 ASC1)
- RQC1 (Rqc1p)
- NPL4 (nuclear protein localization protein 4)
- ITT1 (RBR-type E3 ubiquitin transferase)
- VMS1 (Vms1p)
- CDC48 (AAA family ATPase CDC48)
- RKR1 (ubiquitin-protein ligase RKR1)
- CUE2 (Cue2p)
- MBF1 (multiprotein-bridging factor 1)

GO term: ribosome disassembly
The disaggregation of a ribosome into its constituent components; includes the dissociation of ribosomal subunits.
Identifier: GO:0032790
Parent terms: is a organelle disassembly
Child terms with annotated genes: rescue of stalled cytosolic ribosome (20)
